# RAB11A

Organism: Homo sapiens
Source: Harmonizome dataset MSigDB Cancer Gene Co-expression Modules
Set type: co-expressed gene
Association: gene-gene associations by co-expression of genes across collections of microarray samples
Measurement: gene expression by microarray or RNA-seq

RAB11A, member RAS oncogene family. The protein encoded by this gene belongs to the Rab family of the small GTPase superfamily. It is associated with both constitutive and regulated secretory pathways, and may be involved in protein transport. Two transcript variants encoding different isoforms have been found for this gene. [provided by RefSeq, May 2011] (NCBI Entrez Gene Database, 8766)

Genes (59):
- PRPF4 (pre-mRNA splicing tri-snRNP complex factor PRPF4)
- CFDP1 (chromatin remodeling protein CFDP1)
- EIF2B2 (eukaryotic translation initiation factor 2B subunit beta)
- UFD1 (ubiquitin recognition factor in ER associated degradation 1)
- NUBP1 (NUBP iron-sulfur cluster assembly factor 1, cytosolic)
- TPR (translocated promoter region, nuclear basket protein)
- DPM1 (dolichyl-phosphate mannosyltransferase subunit 1, catalytic)
- PSMA5 (proteasome 20S subunit alpha 5)
- HTATSF1 (HIV-1 Tat specific factor 1)
- MARCHF7 (membrane associated ring-CH-type finger 7)
- TERF2IP (TERF2 interacting protein)
- TBCB (tubulin folding cofactor B)
- KBTBD2 (kelch repeat and BTB domain containing 2)
- PRPF18 (pre-mRNA processing factor 18)
- PDCD10 (programmed cell death 10)
- TBPL1 (TATA-box binding protein like 1)
- CUX1 (cut like homeobox 1)
- BRD3OS (BRD3 opposite strand)
- ARCN1 (archain 1 coat protein complex I subunit delta)
- SPCS2 (signal peptidase complex subunit 2)
- RAE1 (ribonucleic acid export 1)
- PEX11B (peroxisomal biogenesis factor 11 beta)
- XPC (XPC complex subunit, DNA damage recognition and repair factor)
- BAG5 (BAG cochaperone 5)
- TOR1AIP1 (torsin 1A interacting protein 1)
- SEC22B (SEC22 homolog B, vesicle trafficking protein)
- ZNHIT3 (zinc finger HIT-type containing 3)
- ATXN2 (ataxin 2)
- WIPI2 (WD repeat domain, phosphoinositide interacting 2)
- NUP88 (nucleoporin 88)
- HACL2 (2-hydroxyacyl-CoA lyase 2)
- PRPSAP1 (phosphoribosyl pyrophosphate synthetase associated protein 1)
- RAB11A (RAB11A, member RAS oncogene family)
- SMAD2 (SMAD family member 2)
- DNPEP (aspartyl aminopeptidase)
- NFATC2IP (nuclear factor of activated T cells 2 interacting protein)
- ZZZ3 (zinc finger ZZ-type containing 3)
- GTF2H1 (general transcription factor IIH subunit 1)
- DUSP11 (dual specificity phosphatase 11)
- UBE2A (ubiquitin conjugating enzyme E2 A)
- SCRIB (scribble planar cell polarity protein)
- SDHC (succinate dehydrogenase complex subunit C)
- COX7A2L (cytochrome c oxidase subunit 7A2 like)
- PSMC2 (proteasome 26S subunit, ATPase 2)
- ZNF410 (zinc finger protein 410)
- PARG (poly(ADP-ribose) glycohydrolase)
- PSMD10 (proteasome 26S subunit, non-ATPase 10)
- URI1 (URI1 prefoldin like chaperone)
- IK (IK cytokine)
- COIL (coilin)
- POLR3C (RNA polymerase III subunit C)
- PPP1R7 (protein phosphatase 1 regulatory subunit 7)
- XPA (XPA, DNA damage recognition and repair factor)
- FAF2 (Fas associated factor family member 2)
- PPP2R5E (protein phosphatase 2 regulatory subunit B'epsilon)
- GMFB (glia maturation factor beta)
- UBR5 (ubiquitin protein ligase E3 component n-recognin 5)
- STXBP3 (syntaxin binding protein 3)
- CNBP (CCHC-type zinc finger nucleic acid binding protein)

Link: http://www.broadinstitute.org/gsea/msigdb/cards/MORF_RAB11A
